Disease: cortical dysplasia-focal epilepsy syndrome
Species: Xenopus laevis
Database: Alliance of Genome Resources disease annotations
Description: A brain disease that is characterized by cortical dysplasia, focal epilepsy, macrocephaly, and diminished deep-tendon reflexes that has material basis in autosomal recessive inheritance of homozygous or compound heterozygous mutation in the contactin associated protein like 2 (CNTNAP2) gene on chromosome 7q35-q36.
Identifier: DOID:0090130
Synonyms: CDFES; CDFE syndrome; PITT-HOPKINS-LIKE SYNDROME 1
Parent terms: is a autosomal recessive disease; is a Pitt-Hopkins syndrome
Evidence codes: IEA electronic annotation

Associated genes (2):
- cntnap2.L (contactin associated protein 2 L homeolog): implicated via orthology, IEA based on CNTNAP2 (Hsa)
- cntnap2.S (contactin associated protein 2 S homeolog): implicated via orthology, IEA based on CNTNAP2 (Hsa)
